Set: FADH
Species: Homo sapiens
Database: Harmonizome dataset HMDB Metabolites of Enzymes
Description: A flavin adenine dinucleotide that has formula C27H34N9O15P2. (Chemical Entities of Biological Interest Ontology, CHEBI_30788)
Link: http://www.hmdb.ca/metabolites/HMDB01197
Set type: metabolite
Association: protein-metabolite associations by manual literature curation
Measurement: association by literature curation

Genes (14):
- ACADL (acyl-CoA dehydrogenase long chain)
- ACADM (acyl-CoA dehydrogenase medium chain)
- ACADS (acyl-CoA dehydrogenase short chain)
- ACADSB (acyl-CoA dehydrogenase short/branched chain)
- ACADVL (acyl-CoA dehydrogenase very long chain)
- ACOX1 (acyl-CoA oxidase 1)
- ACOX3 (acyl-CoA oxidase 3, pristanoyl)
- BLVRB (biliverdin reductase B)
- GCDH (glutaryl-CoA dehydrogenase)
- GPD2 (glycerol-3-phosphate dehydrogenase 2)
- HMOX1 (heme oxygenase 1)
- HMOX2 (heme oxygenase 2)
- IVD (isovaleryl-CoA dehydrogenase)
- L2HGDH (L-2-hydroxyglutarate dehydrogenase)
